Set: Cerebral Amyloid Angiopathy
Species: Homo sapiens
Database: Enrichr library PhenGenI Association 2021
Set type: genes mapped to variants associated with a trait
Resource: https://www.ncbi.nlm.nih.gov/gap/phegeni

Genes (9):
CPPED1 LOC642696 MCC NCALD NECTIN2 RNY5P4 RPL31P31 SEC63P2 ZSWIM5P3
